Set: mmu-miR-214-3p
Species: Mus musculus
Database: Enrichr library miRTarBase 2017
Set type: experimentally supported targets of a microRNA
Resource: http://mirtarbase.mbc.nctu.edu.tw/

Genes (24):
Akt1, Atg12, C5ORF52, Ccn2, Csnk1e, CXORF56, Dio3, Ezh2, Fbxl14, Golga2, Homez, Itgav, Klc1, Msrb3, Ncan, Otop1, Pkn3, Pon2, Pou4f2, Pten, Scrt2, Sdf2l1, Sp7, Vash1
